Gene list: Goodpasture syndrome
Species: Homo sapiens
Database: Enrichr library Rare Diseases AutoRIF ARCHS4 Predictions
Set type: genes associated with a disease
Resource: https://amp.pharm.mssm.edu/geneshot/

Genes (200):
ABCD1, ACP5, ACSL1, ADA2, ADGRE2, ADORA2A, AMPD3, ANXA11, AP5B1, ARAP1, ARHGAP31, ARHGEF11, ARHGEF2, BCL3, C1QA, C1QC, C3AR1, C5AR1, CAPG, CASP5, CCL3L3, CCR1, CCR5, CCRL2, CD14,
CD163, CD274, CD4, CD40, CD68, CEBPB, CH507-9B2.1, CHMP4B, CMKLR1, CREG1, CSF1R, CTSB, CTSD, CTSH, CTSL, CTSS, CTSZ, CXCL16, CXCL3, CYBA, CYTH1, DHX58, DRAM1, EFHD2, EHBP1L1,
EHD1, ELF4, ELL, EMILIN2, FCER1G, FCGRT, FERMT3, FLVCR2, FOLR2, FOSL2, FTL, FURIN, GAA, GAK, GBP2, GM2A, GNAI2, GPR132, GPR84, GRAMD1A, GRINA, GRN, HCK, HELZ2, HEXB,
HLA-A, ICAM1, IER3, IFI30, IFNGR2, IL10RA, IL1RN, IL27, IRAK2, IRF5, ITGAX, KCNQ1, LACTB, LAMP1, LAP3, LAPTM5, LGALS9, LGMN, LHFPL2, LILRB1, LILRB2, LILRB3, LILRB4, LILRB5, LITAF,
LYN, MAN2B1, MAP2K3, MAPKAPK2, METRNL, MGAT1, MMP19, MMP9, MOB3C, MSC, MVP, MYO9B, NCF2, NFKB1, NFKB2, NFKBIE, NINJ1, NIPAL4, NOD2, NPC2, NPL, NR1H3, NUCB1, OGFR, OSCAR,
PARP10, PARP12, PFKFB3, PIK3AP1, PIK3R5, PILRA, PIM3, PLAUR, PLEKHM2, PLEKHO1, PLEKHO2, PPP1R18, PRKCD, PSAP, PTPN1, RAB20, RAB35, RAB7B, RAPGEF1, RELB, RHOG, RIPK1, RNASE1, RNF19B, RPS6KA1,
SBNO2, SIGLEC1, SIGLEC9, SIRPA, SLAMF7, SLC15A3, SLC2A6, SLC43A2, SOCS1, SOCS3, SOD2, SPHK1, SPI1, SPSB1, SQOR, SRC, STAB1, STAT5A, STAT6, STK40, STX11, TAP1, TBC1D2B, TBXAS1, TCIRG1,
THEMIS2, TICAM1, TLN1, TLR2, TLR8, TMBIM1, TMEM127, TNF, TNFAIP2, TNFRSF14, TNFRSF1B, TNIP1, TOM1, TPP1, TRAF1, TRIM25, TRIP10, TYMP, TYROBP, UNC93B1, USP12, VASP, VAV1, VSIG4, ZC3H12A
